Relations of Homo sapiens PNMA8A in curated interaction databases, through Pathway Commons

PNMA8A interacts with ACOT7 (BioGRID) [PMID 35008187]; AKR7L (BioGRID) [PMID 33961781]; ANKRD17 (BioGRID) [PMID 33961781]; AP3B1 (BioGRID) [PMID 33961781]; APP (BioGRID) [PMID 21832049]; ASH1L (BioGRID) [PMID 33961781]; B4GALNT3 (BioGRID) [PMID 33961781]; BMS1 (BioGRID) [PMID 33961781]; BOP1 (BioGRID) [PMID 33961781]; BRIX1 (BioGRID) [PMID 33961781]; C3orf33 (BioGRID) [PMID 33961781]; CARS2 (IntAct/BioGRID) [PMID 30021884]; CCDC51 (BioGRID) [PMID 33961781]; CEBPZ (BioGRID) [PMID 33961781]; CENPB (BioGRID) [PMID 33961781]; CES2 (BioGRID) [PMID 33961781]; CFAP141 (BioGRID) [PMID 33961781]; DDRGK1 (BioGRID) [PMID 32807901]; DDX10 (BioGRID) [PMID 33961781]; DDX21 (BioGRID) [PMID 33961781]; DDX24 (BioGRID) [PMID 33961781]; DDX27 (BioGRID) [PMID 33961781]; DDX31 (BioGRID) [PMID 33961781]; DHX30 (BioGRID) [PMID 33961781]; DKC1 (BioGRID) [PMID 33961781].
PNMA8A interacts with EXOG (BioGRID) [PMID 33961781]; FTSJ3 (BioGRID) [PMID 33961781]; GLE1 (BioGRID) [PMID 33961781]; GLYR1 (BioGRID) [PMID 33961781]; GNL2 (BioGRID) [PMID 33961781]; GTPBP4 (BioGRID) [PMID 33961781]; H1-6 (BioGRID) [PMID 33961781]; H2AJ (BioGRID) [PMID 33961781]; HP1BP3 (BioGRID) [PMID 33961781]; IKBKG (IntAct/BioGRID) [PMID 20098747]; KPNB1 (BioGRID) [PMID 33961781]; LARP7 (BioGRID) [PMID 33961781]; LLPH (BioGRID) [PMID 33961781]; LRPPRC (BioGRID) [PMID 33961781]; MEPCE (BioGRID) [PMID 33961781]; MOAP1 (IntAct/BioGRID) [PMID 28514442, 33961781]; MOV10 (BioGRID) [PMID 33961781]; MYO1D (BioGRID) [PMID 33961781]; NAT10 (BioGRID) [PMID 33961781]; NCAPG (BioGRID) [PMID 33961781]; NCL (BioGRID) [PMID 33961781]; NIP7 (BioGRID) [PMID 33961781]; NLE1 (BioGRID) [PMID 33961781]; NMNAT1 (BioGRID) [PMID 33961781]; NOC3L (BioGRID) [PMID 33961781].
PNMA8A interacts with NOC4L (BioGRID) [PMID 33961781]; NOL10 (BioGRID) [PMID 33961781]; NOM1 (BioGRID) [PMID 33961781]; NOP16 (BioGRID) [PMID 33961781]; NOP9 (BioGRID) [PMID 33961781]; NSA2 (BioGRID) [PMID 33961781]; NSD2 (BioGRID) [PMID 33961781]; NVL (BioGRID) [PMID 33961781]; OGT (BioGRID) [PMID 32994395]; PARD6G (BioGRID) [PMID 14676191]; PDCD11 (BioGRID) [PMID 33961781]; PNMA1 (IntAct/BioGRID) [PMID 14676191, 26186194, 28514442, 33961781]; PNMA2 (BioGRID) [PMID 33961781]; PNMA6A (BioGRID) [PMID 33961781]; POLE3 (BioGRID) [PMID 33961781]; POP1 (BioGRID) [PMID 33961781]; POTEKP (BioGRID) [PMID 33961781]; PUM3 (BioGRID) [PMID 33961781]; PWWP2B (BioGRID) [PMID 33961781]; RARG (IntAct/BioGRID) [PMID 28514442, 33961781]; RBM19 (BioGRID) [PMID 33961781]; RBM28 (BioGRID) [PMID 33961781]; REPIN1 (BioGRID) [PMID 33961781]; RPF2 (BioGRID) [PMID 33961781]; RPL15 (BioGRID) [PMID 33961781].
PNMA8A interacts with RPL17 (BioGRID) [PMID 33961781]; RPL26L1 (BioGRID) [PMID 33961781]; RPL3 (BioGRID) [PMID 33961781]; RPL37A (BioGRID) [PMID 33961781]; RPL9 (BioGRID) [PMID 33961781]; RPL9P7 (BioGRID) [PMID 33961781]; RPL9P8 (BioGRID) [PMID 33961781]; RPLP0 (BioGRID) [PMID 33961781]; RPLP2 (BioGRID) [PMID 33961781]; RPS15 (BioGRID) [PMID 33961781]; RRP1 (BioGRID) [PMID 33961781]; RRP12 (BioGRID) [PMID 33961781]; RRP1B (BioGRID) [PMID 33961781]; RRP8 (BioGRID) [PMID 33961781]; RSL24D1 (BioGRID) [PMID 33961781]; SDAD1 (BioGRID) [PMID 33961781]; SLC22A4 (BioGRID) [PMID 33961781]; SLIRP (BioGRID) [PMID 33961781]; STAU1 (BioGRID) [PMID 33961781]; STAU2 (BioGRID) [PMID 33961781]; STK19 (BioGRID) [PMID 33961781]; TARBP1 (BioGRID) [PMID 33961781]; TENT4B (BioGRID) [PMID 33961781]; TMED4 (BioGRID) [PMID 33961781]; TRIM26 (BioGRID) [PMID 33961781].
PNMA8A interacts with TTF1 (BioGRID) [PMID 33961781]; UBC (BioGRID) [PMID 16196087]; UBTF (BioGRID) [PMID 33961781]; WDR12 (BioGRID) [PMID 33961781]; ZCCHC12 (BioGRID) [PMID 33961781]; ZCRB1 (BioGRID) [PMID 33961781]; ZNF184 (BioGRID) [PMID 33961781]; ZNF22 (BioGRID) [PMID 33961781]; ZNF317 (BioGRID) [PMID 33961781]; ZNF354A (BioGRID) [PMID 33961781]; ZNF483 (BioGRID) [PMID 33961781]; ZNF512 (BioGRID) [PMID 33961781]; ZNF668 (BioGRID) [PMID 33961781]; ZNF770 (BioGRID) [PMID 33961781]; ZNF777 (BioGRID) [PMID 33961781]; ZNF845 (BioGRID) [PMID 33961781]; ZSCAN2 (BioGRID) [PMID 33961781]; ZSCAN25 (BioGRID) [PMID 33961781].